Organism: Mus musculus
Source: Alliance of Genome Resources disease annotations
Evidence codes: IEA electronic annotation; TAS traceable author statement

Associated genes (1):
- Sh2d1a (SH2 domain containing 1A): implicated, TAS (Sh2d1a<tm1Cpt>) PMID:11323694; TAS (Sh2d1a<tm1Cpt>) PMID:15749842; TAS (Sh2d1a<tm1Cpt>) PMID:15774582; 2 more | implicated via orthology, IEA based on SH2D1A (Hsa)

Disease: X-linked lymphoproliferative syndrome 1
A lymphoproliferative syndrome characterized by severe immune dysregulation after viral infection that may manifest as severe or fatal mononucleosis, acquired hypogammaglobulinema, hemophagocytic lymphohistiocytosis, and/or malignant lymphoma and that has material basis in X-linked mutation in the SH2D1A gene on chromosome Xq25.
Identifier: DOID:0060705
Synonyms: SH2D1A-RELATED CONDITION; X-LINKED LYMPHOPROLIFERATIVE DISEASE DUE TO SH2D1A DEFICIENCY; XLP1
Parent terms: is a lymphoproliferative syndrome; is a X-linked recessive disease
